negative regulation of insulin receptor signaling pathway
Canis lupus familiaris, Gene Ontology annotations

Any process that stops, prevents, or reduces the frequency, rate or extent of insulin receptor signaling.

Identifier: GO:0046627
Synonyms: down regulation of insulin receptor signaling pathway; down-regulation of insulin receptor signaling pathway; downregulation of insulin receptor signaling pathway; negative regulation of insulin receptor signalling pathway
Parent terms: is a negative regulation of signal transduction; is a regulation of insulin receptor signaling pathway; is a negative regulation of cellular response to insulin stimulus
Regulates: negatively regulates insulin receptor signaling pathway
Aspect: biological process
Evidence codes: IBA biological aspect of ancestor; IEA electronic annotation

Genes annotated directly (3):
- GRB10 (growth factor receptor bound protein 10): involved in, IBA; IEA
- GRB14 (growth factor receptor bound protein 14): involved in, IBA; IEA
- INPP5K (inositol polyphosphate-5-phosphatase K): involved in, IBA; IEA

Genes annotated directly: involved in, IEA (15):
MSTN, PIP4K2B, TRIB3, RPS6KB1, TSC2, PRKCZ, PTPRE, PID1, PIP4K2A, CUL7, NCK1, BLVRB, GSK3A, FBXW8, PRKCD

Shown not to apply (1):
- GRB7 (growth factor receptor bound protein 7): involved in, IBA
